Organism: Gallus gallus
Source: Gene Ontology annotations
Aspect: molecular function
Evidence codes: IBA biological aspect of ancestor; IEA electronic annotation

Genes annotated directly: enables, IEA (36):
ABCD3, ABCA7, ABCC9, ABCB10, ABCG5, TAP2, ABCG1, ABCC4, ABCC2, ABCG2, ABCG8, ABCB6, ABCA4, ABCA12, ABCC13, ABCA5, ABCG4, ABCC3, ABCC1, ABCD4, ABCA1, ABCB8, ABCD2, ABCB5, ABCA9,
ABCA2, ABCB11, ABCC10, ABCB1LA, ABCA8, ABCB7, TAP1, ABCB1, ABCA3, ABCB9, ABCA13

Genes annotated directly: enables, IEA; IBA (4):
ABCC5, ABCC6, ABCC8, CFTR

Further genes annotated to more specific terms (4):
RALBP1, LMBRD1, ATP13A4, ATP13A3

GO term: ABC-type transporter activity
Primary active transporter characterized by two nucleotide-binding domains and two transmembrane domains. Uses the energy generated from ATP hydrolysis to drive the transport of a substance across a membrane.
Identifier: GO:0140359
Synonyms: ABC transporter; ABC-type efflux permease activity; ABC-type efflux porter activity; ABC-type transmembrane transporter activity; ABC-type uptake permease activity; ATP binding cassette transporter
Parent terms: is a ATPase-coupled transmembrane transporter activity
Child terms with annotated genes: ABC-type xenobiotic transporter activity (12); ABC-type polyamine transporter activity (2); ABC-type vitamin B12 transporter activity (3); ABC-type oligopeptide transporter activity (3); ABC-type glutathione S-conjugate transporter activity (5); ABC-type bile acid transporter activity (1); ABC-type heme transporter activity (1); ABC-type peptide transporter activity (3); ABC-type sterol transporter activity (2); ABC-type iron-sulfur cluster transporter activity (1)
